# autosomal dominant intellectual developmental disorder 58

Organism: Drosophila melanogaster
Source: Alliance of Genome Resources disease annotations
Evidence codes: IEA electronic annotation

An autosomal dominant intellectual developmental disorder that has material basis in heterozygous mutation in the SET gene on chromosome 9q34.

Associated genes (1):
- Set (Set): implicated via orthology, IEA based on SET (Hsa)

Identifier: DOID:0061032
Synonyms: Autosomal Dominant Mental Retardation 58; INTELLECTUAL DISABILITY, AUTOSOMAL DOMINANT 58; MRD58
Parent terms: is a autosomal dominant intellectual developmental disorder
